Organism: Canis lupus familiaris
Source: Gene Ontology annotations
Aspect: biological process
Evidence codes: IBA biological aspect of ancestor; IEA electronic annotation

Genes annotated directly: involved in, IEA (8):
CD28, CD86, PRKD2, RAB29, IKBKG, PVR, BCL10, CCR7

Genes annotated directly: involved in, IBA; IEA (4):
- CARD11 (caspase recruitment domain family member 11)
- NECTIN2 (nectin cell adhesion molecule 2)
- TESPA1 (thymocyte expressed, positive selection associated 1)
- TRAT1 (T cell receptor associated transmembrane adaptor 1)

GO term: positive regulation of T cell receptor signaling pathway
Any process that activates or increases the frequency, rate or extent of signaling pathways initiated by the cross-linking of an antigen receptor on a T cell.
Identifier: GO:0050862
Synonyms: positive regulation of T cell receptor signalling pathway; positive regulation of T lymphocyte receptor signaling pathway; positive regulation of T lymphocyte receptor signalling pathway; positive regulation of T-cell receptor signaling pathway; positive regulation of T-lymphocyte receptor signaling pathway; positive regulation of T-lymphocyte receptor signalling pathway
Parent terms: is a regulation of T cell receptor signaling pathway; is a positive regulation of antigen receptor-mediated signaling pathway
Regulates: positively regulates T cell receptor signaling pathway
